Organism: Gallus gallus
Source: Gene Ontology annotations
Aspect: cellular component
Evidence codes: IBA biological aspect of ancestor; IEA electronic annotation

Genes annotated directly (1):
- BRE (brain and reproductive organ-expressed (TNFRSF1A modulator)): part of, IBA; IEA

Genes annotated directly: part of, IEA (5):
- RAD51 (RAD51 recombinase)
- BRCA1 (BRCA1 DNA repair associated)
- BRCC3 (BRCA1/BRCA2-containing complex subunit 3)
- BRCA2 (BRCA2, DNA repair associated)
- BARD1 (BRCA1 associated RING domain 1)

Further genes annotated to more specific terms (27):
CBX7, SAMD7, ANAPC2, CDC23, ANAPC1, PHC1, PCGF6, CDC20B, BMI1, FZR1, BCOR, PHC3, CDC16, CDC27, CBX8, PCGF5, PCGF2, CBX2, MAD2L2, ANAPC10, ANAPC4, CDC26, ANAPC16, ANAPC7, PCGF3,
PHC2, ANAPC5

GO term: nuclear ubiquitin ligase complex
A ubiquitin ligase complex found in the nucleus.
Identifier: GO:0000152
Parent terms: is a ubiquitin ligase complex; is a nuclear protein-containing complex
Child terms with annotated genes: anaphase-promoting complex (14); BRCA1-BARD1 complex (2); PRC1 complex (12); BCOR complex (1)
